Organism: Homo sapiens
Source: miEAA, GO Annotations indirect mature

microRNAs (10):
hsa-miR-181a-5p, hsa-miR-181b-5p, hsa-miR-181c-5p, hsa-miR-181d-5p, hsa-miR-4262, hsa-miR-4272, hsa-miR-543, hsa-miR-548at-5p, hsa-miR-7109-3p, hsa-miR-9-3p

microRNA set: parasympathetic nervous system development (GO:0048486)
